Gene set: regulation of phosphatidylinositol 3-kinase signaling (GO:0014066)
Species: Danio rerio
Database: FishEnrichr library GO Biological Process GeneRIF
Set type: genes linked to the term through PubMed papers that mention both

Genes (13):
ptenb igf1rb egfra gsk3ba pi4kaa gnrh3 kitlga igf1 cdk2 mir126a cdc42 pkd2 192346
